Organism: Caenorhabditis elegans
Source: WormBase anatomy annotations

Genes expressed here (1):
- lin-29 (C2H2-type domain-containing protein;Zinc finger transcription factor lin-29): WBPaper00003403

Structure: B.ppa
post-embryonic cell of pedigree B.ppa
Identifier: WBbt:0007074
Parent terms: is a post-embryonic cell
